HEY1 (hes related family bHLH transcription factor with YRPW motif 1) (part 5 of 6)
Homo sapiens, GTRD 20.06

Method: at least one ChIP-seq meta-cluster of the factor in the promoter, -1000 to +100 bp from the transcription start site

Bound genes, continued:
RPL38, NRAV, NUDT1, ENSG00000274259, ADARB1, RUSF1, LIG4, ATP5MJ, LINC00858, NDUFA9, INO80C, TNFSF13B, GMFB, AL662797.1, ZBTB6, EMC10, ENSG00000272645, GLRX3, ENSG00000187172, ZFP36L2, ENSG00000249406, NBEAL1, KIN, ENSG00000258474, OTUD4,
PLEKHH1, HEXA-AS1, SPATA33, TTC27, CHMP1B, SEC61G, AL033528.2, EXOSC8, USP13, FAM174B, HS6ST1, ACOT8, TRIM56, PELI2, ENSG00000272562, AGTR1, GIPC3, RPL3L, AL592295.4, CFAP126, SYDE1, AKAP8, AC007686.3, ABCC5, SYT17,
SMPD1, TESPA1, AL662844.4, SSC4D, FRMD4B, PEX14, WT1, PAGE5, KIF6, TM4SF19-AS1, MMRN2, SNAP47, THAP1, CAMKMT, CAMK1, TCP1, ENSG00000269303, AC083880.1, PNMT, ENSG00000267477, CUL9, TSNAX, CLDN14-AS1, PTGR3, ARHGAP29,
AC093821.1, PARP12, NCAPG2, EOLA1, ENSG00000264300, NECAB3, ENSG00000269533, RBM48, MIR6737, DDX21, HK2-DT, CHCHD5, AC073389.1, MRPS35, RNVU1-22, USP27X, PAQR3, C12orf60, PKD2, PDAP1, FA2H, MMP11, DERL3, RBM45, SPPL2A,
BABAM1, ALG11, TSNAXIP1, NFXL1, UBE2H, TMEM245, SLC28A1, MC1R, MRPL34, RAB13, AC108751.4, AL354892.1, PKD2L2, AC069185.1, CBFA2T3, KLHL38, ZNF271P, RBM34, ENSG00000151327, AC004233.2, AC006483.2, SDHA, ZNF623, ACBD7, RNU5E-4P,
IFIT1, MTA1-DT, ACSM2A, AP000347.2, CTSD, ENSG00000262001, CUEDC2, ENSG00000235945, MIR4458HG, GALC, SNX27, PPCDC, MAF, CYLD, RPL14, ENSG00000280194, OTUD6B, AC069148.1, ENSG00000259579, OBSL1, PRDX6, STAG3L3, PCDH10-DT, RNF19A, ENSG00000231153,
SQSTM1, NT5C2, C11orf96, CCDC57, PUM2, BCRP3, UBASH3B, SECISBP2L, ENSG00000242756, KIAA1549, AL136172.1, XNDC1N, RBSN, SNORA78, TANGO6, AC017104.1, PTPRU, DENND5B, HK2, FBXO33, CAPN10, AC021549.1, GEMIN4, ENSG00000272556, BEX3,
SERPINB6, TAPBPL, BCYRN1, PMF1-BGLAP, ENSG00000214106, STAT5B, HIP1R, REPS1, LOC101927609, CNTN5, LPAR5, CFAP418, STARD3, SAMM50, INIP, MAT2A, TM6SF2, AL590714.1, CXCL17, ENSG00000234426, ATP6V0C, PELP1-DT, TRAF1, LSS, RREB1,
PRMT1, NEK6, CETN3-AS1, PEX6, TRIP12, LPIN1, GRPEL1, IL10RA, OTUD3, C14orf39, TFIP11-DT, DIPK1A, ADNP, ENSG00000272772, TRPM7, MIR7845, ZNF699, TMEM263, ARAF, SH3KBP1, ENSG00000258529, VAX2, CACNB3, BBS4, ENSG00000282827,
SPRED2, LINC02210, TRIM44, EYA3, GCC1, SEPTIN7P13, SNORD13, SYBU, DUSP19, ENSG00000215237, AC106744.1, MCM6, RGL2, CHKB, TSPAN32, ZNF300, MTOR, PTMS, ETFBKMT, MIR6853, AC012615.4, C17orf113, ZNF285, LOC122526780, ANXA7,
ZNF2, SPATA6, RNU2-2, NUDT18, ZNF843, KLK1, AC114489.1, STK17A, PTK2B, ENSG00000243501, MIGA2, ARHGAP40, AC124861.1, MYLK, SREBF1, TMEM116, EPAS1, ZC4H2, TRIM41, ENSG00000244239, AC091564.2, SLC39A14, TP53TG5, FAUP4, TMEM273,
WWP1-AS1, AC090527.3, AC098614.1, DPYD, LINC00355, DNAJC4, CCDC157, P3H1, AC114956.1, AC010271.2, PROC, MLF1-DT, ARHGEF25, DNAH10, TMPOP2, YIPF5, LRPAP1, ANKAR, RAP2A, LINC00933, MIR3124, PYY, NCOA7, SLC35D2, BAIAP2,
ZNF485, YWHAQ, SNAPC2, RPL6P25, CHDH, ENSG00000262633, EI24, NEO1, RTN4, CAD, ZNF460-AS1, HBP1, AL031710.2, ENSG00000231909, PRDM9, GNL1, UPF2, CHMP5, JUN, NAA11, LINC01353, JUND, ENSG00000260274, AC239868.3, MIR378D2HG,
NFE2L1, TMCO6, FZD4-DT, ENSG00000261147, LINC01607, KMT2C, XPO7, ATP9B, DOCK9, RAD17, XPC, WDR1, NFKBIZ, LRP1-AS, INTS2, INAFM1, SULT2A1, RNU7-94P, FAM219A, AGK-DT, PPT2, ISG15, ENSG00000218902, SNHG15, ITPR1-DT,
LOC105369187, FBXW11, MAGEB1, ENSG00000275294, ENSG00000277460, CD109, SQLE, ENSG00000228146, AP1S3, PHF12, PRKAG1, TOR1A, TMX2-CTNND1, DUS4L, B4GALT7, INHBC, MED25, TMEM168, RN7SL832P, DAAM1, GLRX, MIR106B, PTPRH, ATXN1L, ROBO2,
ZNF44, NUP93, CNOT4, CHCHD4, EID2B, GATD3, MST1L, TMEM248, AC097639.1, KLHDC7A, FANCB, SPAG8, METTL18, PSTK, DDHD1, ENSG00000255182, FAR2, ENSG00000260282, MIR132, LENG9, PCID2, PROS1, CORO7, ARG2, PARP9,
DLX2-DT, LOC100130357, RNASEH2B, ARMC1, FBXW5, ENSG00000250644, CEP170, TMEM11-DT, SLC22A17, ZNF701, CCDC126, DSTYK, AC131212.1, AMDHD2, RNA5SP324, AC011468.5, AC100791.1, DPH7, LAMTOR4, GPN2, NOC4L, KIAA0586, CAGE1, TTC14, COPS2,
KIAA1328, CCT7, TRIM6, COQ7, VOPP1, LCAT, TIMM8A, RBM15, PCTP, AC004156.1, ZDHHC21, C21orf58, PPP1R15A, GSTCD, CDNF, FBXO45, DYNC1LI2, SYVN1, ENSG00000238141, PELI3, SH3BGRL3, ZNF185, CCDC25, MIR5588, CBY3,
ZNF616, MASCRNA, LMBRD2, NAA60, ATP6V1H, LINC02432, MED21, AC001226.1, GGCX, AL161937.1, STPG3-AS1, TULP3, PDZD2, MIR3913-1, HMCES, MALSU1, MCTS2, ENSG00000270761, TMEM41B, ACACA, CCDC7, MED31, GAREM2, PRKAB1-AS1, ENSG00000265888,
AP1S2, AC048341.2, AL451085.1, HPR, CCT6B, RAE1, ENSG00000279086, BEND7, LINC02482, GLE1, AMH, STAT5A, OSTC, CES1, YPEL3, ENSG00000268975, RNF10, ANXA2R-AS1, AC008608.2, ACIN1, TPR, ADIPOR1, ZNF599, RAP1GAP, LBX2-AS1,
ENSG00000269471, SAR1B, LRRC2, LDHB, STIMATE-MUSTN1, BLCAP, PRDM15, PDGFA, ZNF93, PSMC3IP, COMT, TTPAL, AC099508.2, ENSG00000251445, ENSG00000225511, LZTS3, CCNB1, AP5B1, RSL24D1, TMEM102, SCARA3, ZBTB10, MBOAT4, DCAF10, ENSG00000231188,
ENSG00000248817, SNAPC5, ATXN7, PYROXD1, BTN3A1, NEURL2, LOC124904613, CBR3-AS1, ABHD13, RNF215, WDR76, ENSG00000267518, CSMD1, ENSG00000263963, ST7-AS1, ENSG00000277324, SNAI3-AS1, ZDHHC8BP, AC084398.2, CLYBL, LOC124904695, TTC33, SOAT2, ACTR3B, IL27RA,
PSMC4, MAP1A, TSPAN17, PLRG1, AC079949.2, ENSG00000224078, ERI3, SEC24C, CDK8, LIMK1, AC243547.2, SLC4A7, STT3A-AS1, SLC2A4RG, AC015795.1, PPARA, HCCAT5, ZNF891, PRKN, PGBD2, AKT2, EAF2, ENSG00000260170, GGACT, COPS8-DT,
GTF2IRD1P1, BBS5, BRCA1, MPST, AFTPH, STAT3, BRD7, PRAME, ENSG00000278050, LOC100287808, CD3D, BAHCC1, NCBP2AS2, PTGR1, FGF2, RIPK1, GK, TTC41P, ADRA2C, TP53INP2, AC084871.1, CFAP73, MIR924HG, TRIM74, MEIOB,
AL135905.1, ENSG00000235084, LINC02506, ENSG00000259700, WDR5B-DT, UCHL5, ENSG00000221031, AURKA, ENSG00000272967, SLC25A16, ABCA17P, DNAJC10, ARPIN-AP3S2, SIX1, SNAPC4, SLC4A2, DNPEP-AS1, ENSG00000245750, RCAN3, STAU2, LOC105372321, ANKRD16, NAXD, METTL14, NEIL1,
MXI1, NME3, ENSG00000250264, ENSG00000229988, APOC3, NGDN, KCTD18, MACF1, CTNS, MAGEH1, H2AZ2, SLC2A12, ENSG00000258168, IDNK, TRIB1, ADGRV1, MVD, FADS3, LRRC61, MTND6P4, TRPM4, RNPC3, ACSF3, NOL4L, IER3,
CCDC127, MIR4757, PGGHG, SORBS1, RHOBTB2, ARFGEF3, ENSG00000244036, NUP50-DT, HSPBP1, AC245014.3, C14orf93, MIR181A2HG, ENSG00000255730, NEURL3, PLPP7, PNKD, TADA2A, PLD3, PCSK7, CIT, SNORA2A, USP37, ZNF133, ACTR2, MICU2,
UGT2A3, HRAS, ZNF41, SDHAP1, MYCL-AS1, HEMK1, AC118754.2, ACOX1, RNF7, RTL8A, MTCL1, RNF13, DPEP2, TMSB10, MAPK13, CHCHD7, MIR1207, MFN2, NF1, ZMIZ2, WWP1, GAK, SLC16A5, PKIB, GSTP1,
SERPINB1, RNU12, CBX3P2, CFB, ZNF558, FER1L6-AS2, TMEM145, SLC36A1, EFR3A, SUPV3L1, MTO1, TUBB6, CYP2U1, ENSG00000261067, PSMG1, IRS2, NECAP2, TMEM184A, CRYZL2P-SEC16B, ZFHX3-AS1, PECR, CIC, TRMO, ENSG00000234535, LINC00261,
ST18, H2AZ1, PIK3IP1, DNAAF10, SGTA, UBA6, DLAT, NDUFB2-AS1, ZNRF2, AKR7A2, TRIM61, AC133552.5, ENSG00000277444, ARMCX3, DPH5-DT, RELL1, ENSG00000223509, INO80E, FOSB, MIR451B, RFC4, DTNBP1, ENSG00000267002, IRF1, ENSG00000167807,
ACKR2, SPAG4, ENSG00000253669, HARS2, IGSF9, CDIPTOSP, NAV1, LILRA1, SPEN, DPAGT1, MT-TE, ENSG00000273472, DNAJC13, TMEM108, RABL3, ARHGEF17, LNP1, ENSG00000170919, TMOD1, AC068473.5, MAPK3, ANKRD20A11P, AP002770.1, RAB11FIP3, CFAP99,
MEAF6, FBXL18, ENSG00000267733, ENSG00000246263, PPID, ENSG00000260714, ENSG00000275161, IL32, MIR3188, GLOD4, ZKSCAN5, ENSG00000227014, LAMC1, IQSEC1, RNF149, STX17, GAL3ST4, MIR6790, MANSC1, ENSG00000279591, NT5DC3, F12, RPS3, LOC124904535, ENSG00000282870,
WIPF3, OLA1, IFT122, TXNRD2, ZNF503-AS1, COX17, ASCC3, ERMP1, RTKN, ENSG00000228933, ITGB1-DT, TBL1X, SCAF11, SVIP, PLBD1, ENSG00000259467, ENSG00000228288, YBX3, IFNLR1, AC016735.1, ENSG00000215447, MAP3K9-DT, BCOR, LRPPRC, PBX2,
ZNF646, AC145285.6, AZI2, DAB2, ESAM, ZNF205, SPOCK2, PLAAT1, BORCS5, CHAC1, AL645941.1, NBPF26, TCERG1, AL049597.2, WWC3, SSRP1, ARID4A, TRMT6, LINC01091, ENSG00000258999, GPR162, G3BP1, SV2A, CCSER2, INHA,
SNORD14B, ENSG00000278077, AC079336.1, PNPLA7, MCTP2, ENSG00000235549, ENSG00000254427, PUM3, COQ10B, RNU6-485P, FGG, CLUH, AC254633.1, AC135178.4, ENSG00000258741, APOA5, ZNF613, STAT4-AS1, LINC02175, GPAM, CAMTA1, EHBP1, SLC38A5, CCDC137, ACSL4,
DNAL1, LDLRAP1, CEP85, GSTA5, SEPTIN1, POU4F1, PDIA4, HCAR3, IQCH, YTHDC2, GATD1-DT, PGRMC2, GNAQ, DNASE1L1, SLC2A11, MCAM, GFOD3P, SNORA48, RPL7, MIR1915, TMEM120A, MAPKAPK2, ENSG00000283263, GARS1, DSCR9,
UBE2Z, SOHLH2, KASH5, ART5, BCRP8, CNIH1, POGLUT3, USP31, PPIL2, EOLA2, CHID1, CTBP2, STOX1, AURKAIP1, ANKMY1, MYBPC2, TOMM40, MTCO3P17, PKD2L1, AGMAT, BDP1, TNFRSF6B, RRP15, SETX, AZIN1,
EPDR1, ZNF680, YTHDC1, COQ3, C17orf58, AC124276.1, COLGALT1, CCDC134, RTCA, F11, DSP-AS1, AP001453.1, THAP4, AC090607.5, CEP290, RRAGB, AC026401.1, CFAP61, TMEM80, LOC124909425, HERC2P2, ENSG00000278987, ENSG00000267261, CORO7-PAM16, ANTXR1,
C4BPB, COX7C, AL163953.1, PNN, AHDC1, KRABD5, LOC107985433, PSME2P3, MRPL23-AS1, GATAD2B, ZMYM1, GPRASP3, ENSG00000166848, AC126763.1, KDELR3, ZNF652, LCOR, TTC14-DT, FBF1, CIRBP, AC131235.3, GTSE1, ANAPC13, ENSG00000246334, MSH6,
MAJIN, USP48, ARCN1, AGBL2, SDC1, FOXO4, TTC28-AS1, PRPF38A, HS2ST1, CDHR2, LRRC3-DT, AC005779.2, DMC1, DNMBP, C16orf46, MYO1E, LINC02777, ZBED8L, CDCA2, ZBTB33, LINC03021, PLAAT3, ENSG00000256566, PPM1D, EFNA4-EFNA3,
ENSG00000228616, DBP, RIDA, TPM3P9, DCUN1D3, MYO16, ENSG00000272524, NDUFS1, BAIAP2L2, TMED7-TICAM2, AC005785.1, H4C1, SLC52A2, MAPKBP1, CNEP1R1, CXADR, ISY1, H1-3, BSDC1, CTR9, TRUB1, LIN28B, TMEM54, LAIR1, MGMT,
TMEM115, MAGOH-DT, NHSL3, DGLUCY, F11-AS1, GZF1, L2HGDH, LINC02193, SERPINA1, XIAP, TMEM82, CPPED1, C17orf114, TMEM278, GEN1, C16orf86, COX7B, PDCD7, PON2, ENSG00000251003, ING1, TREH, FRAT2, NOTUM, NDUFB8,
ENO1-AS1, TEC, ENSG00000232104, SPAST, SLC49A3, ATP1B1, PTGES2, RAB4A-AS1, SLC35D4, SRSF11, TRABD-AS1, AMT, CLIC4, FAIM, SSTR5, GALNT2, BOD1, KANTR, AC233992.1, LTBP3, Z99774.1, TBCC, TTC12-DT, TRIM34, CYTOR,
UGP2, ENSG00000228506, PSMC1, KAT14, CRPPA, IFT140, SPC25, NLRP1, ENSG00000224730, AC005304.1, PLEKHA7, DDX51, ENSG00000248278, ENSG00000271888, MCMDC2, FAM86KP, TXN2, MATK, TLK2, KAT6B, HSPA12A, ENSG00000273796, PRKCZ, ZNF608, PSKH1,
HDIP1, FGF13, AC009560.1, NPNT, PNO1, CBLN3, TMEM106A, AL133343.1, CDK14, SVIL-AS1, UBXN7-AS1, ENSG00000279259, ENSG00000230021, DENND4C, UBE2D1, ATP8A1, SNHG27, KRT10, RGS14, MRPL2, SH3BGR, FRAT1, ZNF740, ADAMTSL5, FGFR4,
MEI1, CMTM7, ARG1, TPMT, THEMIS2, CENPH, LHX6, PLCG1-AS1, PRPF18, ARHGEF10L, ZNF160, ZC3H14, ATP8B1-AS1, BRD3OS, ZKSCAN7, AP1G2, BIN3, SNORC, ENSG00000280129, ACHE, LOC105375523, FBXO7, ENSG00000225098, AC112907.1, OGFRL1,
HACD1, LOC105370921, RETREG2, KLHL22, POLR3D, CTNND1, ENSG00000233487, ACSL3, CCDC117, LOC124904686, SMPD4, ENSG00000227492, REEP3, DNM1, PEX19, EFHC1, ANKRD28, AL109933.1, PRR15, ABCF3, AHR, HOXB7, ATP1B2, SPESP1, ASPSCR1,
RAB30-DT, ENSG00000261202, ENSG00000251461, ELL2, ZNF574, ENSG00000256206, AC132872.1, TRDMT1, BLTP2, TOPBP1, SMIM10L1, ENSG00000276019, HSD17B12, Z99943.1, HILPDA, SCIRT, CCNO, RNU1-67P, ZFAND3-DT, NCKAP1, GAL3ST1, ENSG00000251015, TSR3, LINC00173, PYCR2,
PGD, MED9, BZW2, FKRP, IP6K1, FOS, CHCHD3, SLC25A47, AC008735.2, ENSG00000253428, MACROD1, TMEM120B, FANCE, HSD11B1L, TMEM44, GDPD3, ALOX5, KALRN, FAM156A, RBM15-AS1, SARM1, ENSG00000255326, FAM117A, MAK, CELSR3,
LINC02583, ENSG00000267530, SIK2, DSCR4, PALMD, SMG1P3, ENSG00000260657, LOC124907725, ENSG00000261485, MIR5091, DUS2, FAM86C1P, MT-TI, TSSK3, PPIL1, ZMYND8, EIF3H, ENSG00000260213, MIDN, LRRD1, AC004895.1, ENSG00000272438, GNPDA2, PPARD, KMT2B,
ZNF692-DT, U2AF1L4, ING4, MIR548H2, PCCB, LINC00620, ENSG00000263020, RNU2-63P, ARHGEF2, FAM117B, TFG, DDR1, CCDC90B, GINS1, UROD, FASTKD5, APOBEC3D, PKMYT1, MTNAP1, PSPH, RAB11A, ENSG00000269961, NUP85, ENSG00000230185, SP9,
AC013549.3, PTCH2, LYPLA2, RNU2-4P, MOSPD1, PYGO2, MIMS1, LTO1, ENSG00000196096, CALN1, NDFIP2-AS1, TBK1, FXN, ATP23, DYNC1LI1, SCARNA16, RBM28, AC009133.2, ENSG00000258384, AC020978.4, BAZ1A, TEX2, AL117378.2, ZNF274, HEATR1,
ZNF787, ANAPC15, HPS6, TMEM51-AS2, CES3, PFDN1, SELENOO, ENSG00000253133, ZNF655, FCGR2A, ENSG00000133961, DNAJC24, ZNF714, EXTL3-AS1, ANAPC1, ENSG00000163156, EFHB, CLSTN1, CLPP, POMP, ENSG00000277599, ENSG00000233099, ZDHHC8, ERLIN1, SNORA71D,
SH3GL1, EXOC6B, AP001432.1, ZBTB42, SMAD7, PLXNB2, ENSG00000227438, SEC61G-DT, FAAP24, PPP1R3F, CWF19L2, SLC35B4, AC134349.1, CFAP298-TCP10L, KIF18A, ENSG00000281808, CDKL1, ADGRE3, HNF1A-AS1, FAM120AOS, AC103724.3, PPP2R1B, SLC39A1, SNAPIN, CNTD1,
HCFC1R1, TAOK2, ATP5PB, DEDD2, STXBP3, RXYLT1, AC098934.4, CARM1, ACVR2A, ROCK1, GRB10, TMEM131, ENSG00000233854, LMO4, C19orf84, ENSG00000235790, FOXN3-AS1, MRM1, ENSG00000279913, CERS6, FXR1, TMEM17, SCAF8, CSF3R, ADNP-AS1,
SNX30, ZNF761, APOLD1, SYNRG, EIF1AD, TSPAN9, ZBTB34, ARHGDIG, IMPDH2, DYNLL1, NIPAL1, RB1-DT, HOTAIRM1, MIR212, GAL, WASHC5, CDK2AP1, RBM26-AS1, LAMP3, REST, RNU1-134P, NGLY1, ZNF610, AC114730.1, LINC00667,
EML5, CMTM6, SCLT1, GTF3A, LINC00629, SAC3D1, PLA2G12A, ENSG00000229944, GSPT1, MTTP, ENSG00000275359, NDUFS4, ZFR, UBE2F-SCLY, ST6GALNAC4, ENSG00000233766, COL9A2, NSA2, ITGA2B, MEST, NXF1, ARAP3, NSUN5P1, HNRNPH1, ZNF789,
FMC1, TMEM9, MRNIP-DT, PDE9A, RPS14, AC137590.2, VSNL1, ENSG00000273677, MT-RNR2, P3H4, ENSG00000249494, EFEMP2, TIRAP, ANO8, LOC105372705, FAXDC2, GNG7, CYB5R1, PFN1, SLC25A43, DRC9, EPS8L3, LRCH3, KLF2-DT, TNS3,
AC010735.2, SNX21, RHOG, ANG, TMEM147, RLIM, ENSG00000257159, TMTC4, SCN5A, LDB1, CHORDC1, PORCN, ADSL, ENSG00000270344, SENP6, CHMP3, AMN1-AS1, RNU2-6P, NRG4, CDRT15P3, KBTBD11-OT1, NDUFAF4, CRYZ, SULF1, GDF9,
IGSF23, PPA2, KHDC1, RNU6-519P, NNMT, JMJD1C, RNU1-155P, ULK4, ENSG00000260572, CCDC102A, ADD3-AS1, SRGN, DENND2B, ZFP69, ENSG00000260352, PBLD, EIF1AX, ZNF501, CAMLG, ENSG00000270562, NCK1-DT, PPP3CA, ODR4, AC100835.1, TCEAL9,
POMGNT1, SLX4IP, PCDH9, AC022364.1, ZMAT5, TECR, SEC23B, MIR4736, NPTXR, FAM13B, KLHL7, BHMT, ENSG00000275515, MYL4, SCAMP1, CYRIB, CTCF, AC073842.2, BRPF3, ATP13A3, COLCA1, KBTBD4, STMP1, MTHFR, USP34,
BLOC1S4, PVALEF, ENSG00000268107, WDR82, UBE2S, PCGF2, CSNK1G2, VRK1, GGNBP2, SLC2A9-AS1, BCAP29, PCYOX1, DDX5, IFNAR1, CCDC9, ZNRF1, LARP4B, AP006287.2, BRK1, C22orf23, SMCR8, SCN1B, ARHGAP11B-DT, PPP2R2D, SARNP,
YOD1, CLASRP, ENSG00000240875, LOC780529, SP3, CHST10, KIF5A, SPMIP6, ZNF674, MMP14, RCN2, AL645941.3, ADGRD1, STX7, ZNF433-AS1, ZNHIT6, MT-TH, MIR4449, ABCA8, SAP30, MIS18BP1, GGT6, AHSA1, ENSG00000279488, MGAT1,
HOXD1, FIS1, FGF14-AS2, UTP11, ABRAXAS1, ATP6V1G2-DDX39B, ZNF571-AS1, ENSG00000250282, IL7, VSIG10, LIN37, PAX9, LOC124904154, H2BC13, LINC03015, SH3BGRL, AC134043.2, ZNF606-AS1, TOMM20, HSPBAP1, R3HDML-AS1, PLA2G6, GPHRB, TNRC6B, MCL1,
LINC02352, NUDT8, EIF3F, COX6B2, ACYP1, HLA-H, HSD17B7P2, IGFBP4, KANSL2, SPG11, CAMKK1, AC034198.2, MST1, MTX2, ENSG00000254518, SLC7A11-AS1, PSMG4, RP2, DYRK3-AS1, RN7SKP119, CACFD1, CMC4, LINC00528, TMEM219, NUCKS1,
PIGG, MEGF9, CASKIN2, MIR193BHG, CASP2, AL645608.8, ZNF184, CD24, FLNA, IRAG1-AS1, ENSG00000232756, TIPARP, EPS8L1, NAT1, PMPCA, LYRM2, ZNF75A, MOB3A, ADAM9, MYBL1, PEX3, NUP133, LARS1, LOC101927687, ADAM15,
ENSG00000233975, PAX6, HOXB9, MEIS1, ENSG00000227482, ZNF580, ZNF841, DPEP1, PPP1R16B, USP49, MYO1A, FTSJ1, AMZ2P1, CHKB-CPT1B, RASGRF1, PABPC1, ERO1B, RNY3P16, AC005618.1, ENSG00000262831, TRIM36, BTF3L4, RNF144A, PRR14L, UBXN4,
SWSAP1, TMPRSS4, ENSG00000246982, SHC2, C2, NOP14, HGD, SREK1, QDPR, POLE4, RIOK1, MIR130AHG, HAND2, CNTNAP2, ALOX12B, MTCL2, LOC124900305, C14orf119, DNAJC11, RNU1-148P, ADHFE1, CNPY3, SNX13, CD69, ENSG00000271040,
AC079447.1, PCF11, BCDIN3D-AS1, ENSG00000204791, AC136475.5, SNX9, AL035427.1, AL513320.1, ENSG00000251685, CDH2, ENSG00000266988, VARS2, LINC02068, GATD1, ENSG00000279650, MBLAC2, CDC37L1-DT, JKAMP, SELENOT, ACAT1, ZNF211, HSPA13, ACTN3, NEBL, POLQ,
KDF1, TMEM50B, AC010976.1, PDE2A-AS1, PTCD2, ENSG00000276528, CHP1, MAPKAPK3, MIR3667HG, MAN1A1, ENSG00000235910, SETMAR, CCND2, ENSG00000158169, GDI1, AL031665.2, DHX9, SLC66A2, LANCL1, FZD8, WDR26, ZCCHC7, SRSF3, SLC30A3, PLEKHB1,
IRF2BP1, UBE2Q2, ENSG00000263293, HOMER1, CATIP-AS1, ACTR3C, PET100, ZNF576, LINC01606, AC104985.1, NCOA5, CHD7, ENSG00000215146, CENPM, YIPF6, LYSMD1, MIR5695, NPHP1, VANGL2, RPSA, ENSG00000272172, ADAMTS13, SH2D4A, TM4SF1-AS1, SOCS6,
SNORD25, ZFYVE1, ENSG00000250622, PCSK9, IGSF11-AS1, SLC41A3, FRS3, EWSR1, USP51, SLC2A10, TP53I13, TRAF3IP2-AS1, RN7SL621P, ENSG00000259088, ENSG00000261884, TMEM38A, MCUB, POLD1, AKAP13, H2BC16P, ZNF280A, COL6A4P1, FARSA, ZNF333, HNRNPA1,
LHPP, ENSG00000280303, HEMGN, TRAPPC6B, BBLN, RAB40B, RFC3, TASOR, NQO1-DT, ELP6, ENSG00000267173, LINC02454, RAB42, METTL23, PTGIR, RASSF8, PEX11A, TECPR2, MAT1A, ENSG00000259522, ENSG00000230641, GFI1, AJ009632.2, ENSG00000227799, BZW1-AS1,
MYL12B, TLE6, AC067930.1, ROBO3, AL137856.1, ZGPAT, LURAP1L-AS1, ZNF706, METTL6, TTC16, NNT, ELOVL6, ENSG00000278952, RDH14, RASA2, FOXRED1, NR1I2, CCNP, APOL2, KIF9, NECTIN3, RNVU1-14, WDR13, SCAMP3, RNU6ATAC,
ZFP64, EPB41L2, ZBTB47, ITGA5, ENSG00000225807, TMEM106B, ELAC2, NOSTRIN, NEK7, ABHD6, UCP2, SYNJ2BP, ARID5A, SNORD59A, TMEM94, ZNF382, SLC68A1, FOXQ1, E2F5, AQP10, SGPL1, TOM1L2, LDLRAD4-AS3, AC064801.1, FGD6,
PGLS, IL5, ADGRG6, LRRC56, AC131934.1, LOC102723834, DOCK6, AC145285.3, UAP1, ENSG00000280184, PSMC5, PPP1R3E, RAB11FIP2, RFX3, MKKS, ZFYVE27, ENSG00000250496, NME1-NME2, LIME1, RNA5SP221, NUDT16L1, ENSG00000269307, DNALI1, CCDC22, AC008438.2,
SMIM22, RNVU1-26, CCM2L, LGMN, STK32B, UNC45A, ENSG00000198948, SCAI, RNPEP, HERPUD1, MYH9, SNORD3J, FUZ, PAF1, B3GALT1-AS1, ENSG00000272502, B4GALNT4, MRPS30-DT, KPNA4, EVI5, ITGB1, POR, EVC, RFX2, PHTF1,
DUSP9, RNA5SP242, ITPRIPL1, RPL36A, LGALSL, ELMOD2, GASK1B-AS1, AC025271.3, ENSG00000255663, MIR301B, PHF14, C3orf18, LURAP1, TTC23, LOC105376060, ARF6, NOA1, CFAP184, UQCRFS1-DT, ENSG00000280211, KCNQ4, FCGRT, CORO1A, FSTL3, OSR2,
IRF2BP2, MFN1, ZBED6, HAUS5-DT, PDE6B, RIC8A, ZNF556, LAD1, AL365295.1, NUP98, MCM3, CCNYL2, PSMB8, MIPEPP3, FASTKD3, XYLT2, NEK3, BRICD5, ENSG00000250222, CNNM2, SMYD2, HIVEP3, PFDN2, AC020765.2, MIER3,
RPL19, ADORA2B, RAVER2, RN7SL181P, FHIP1A, ENSG00000225975, SLC35E2B, ARLN, PROX1, KLF7, TRAM1, ERAP2, AGO3, LGR4-AS1, BICRA-AS2, CC2D1A, LINC01194, IBA57, DGKE, ZNF181, AC074212.1, ENSG00000267188, ENSG00000120341, SNHG17, BAZ2B,
EXOSC1, NDE1, ENSG00000243024, ENSG00000234629, UBE2A, MLXIPL, ISM2, CBFB, PAK2, EFNB2, ALCAM, SSR3, ENSG00000259424, AL442128.2, ANP32B, NPHS1, FCRLB, ENSG00000260007, RALA, DNASE1, MOGAT2, MON1A, EIF2A, RPL23, ENSG00000169084,
CDADC1, LEF1-AS1, ZNF513, MIR5707, PAXIP1-DT, MRPS18C, CD302, JMJD7, DELE1, KLHL27, LINC02015, ATP2B1-AS1, DHX35, ZNF550, LOC124900430, SPEN-AS1, PDZK1IP1, ZNF773, ENSG00000262660, NAB1, NEIL2, C2orf15, PNRC2, DCTN5, AIM2,
HRC, TXNL1, ENSG00000272921, DCLRE1A, SH3GLB1, KMT5C, TTBK2, SLC43A3, MON2-AS1, TIMP2, CX3CL1, TRIM59-IFT80, TRAPPC3L, MAPK12, MAX, PLCL1, WDR46, TCF7L2, AREL1, VPS36, C1QTNF6, ENSG00000236643, VPS26BP1, RANBP10, AL358790.1,
TGFBRAP1, CERS2, H3C7, SNORD15A, AP000936.1, AC108865.1, AC025262.1, GTSE1-DT, ATP2A1-AS1, CDC27, FBXO25, PMS1, ARMCX6, SACK1G, ENSG00000233836, MRGBP, C6orf62, LINC01162, ENSG00000279689, SYAP1, THOC6, LINC01287, DCAKD, ENSG00000262294, FADD,
HIPK2, TMEM98, PTGER3, ZNF850-DT, SCN4B, ZNF140, AC011731.1, RNU2-64P, LOC105373974, NEDD4, BFAR, AC007603.1, UVSSA, MGA, UFL1, ENSG00000225506, NARF-AS2, LSG1, LINC00574, PAN2, PHF1, NUP88, MIR4639, CCNG2, TREX2,
TRAPPC8, SVOP, DDIT4-AS1, TMEM183A, AL034548.1, ENSG00000214999, JRKL, ENSG00000259784, DCTN1, CSGALNACT1, ZNF91, PDCD6, GAREM1, MIR191, SRD5A3-AS1, ATG101, GATA5, NFE2L1-DT, SHPRH, RIOK2, MYRIP, ENSG00000235298, H2BC1, SPAG9, SPTBN1,
ENSG00000237301, SOCS2, LINC03064, WTIP, RPL10P15, C1orf35, SLC25A42, FKBP9P1, PI4K2B, KIF13B, WDSUB1, ATE1, CXXC4, TBC1D2, LPAL2, CAVIN1, GULP1, ONECUT1, PEDS1, ENSG00000283201, AC104135.1, UQCRB-AS1, FYN, SLC28A2-AS1, WDR91,
LOC105374524, C5orf63, ETNK2, MRPL49, CLK3, ACAA2, IFT56, INTS1, CCDC43, ESRP2, TMEM87A, ATP6V1C1, SMAD3-AS1, LNCATV, SHD, AC051619.4, TPM4, EVI5L, ADAP2, SNORA17A, SLK, NACA, OGFOD1, ENSG00000236677, HIC2,
GON7, LARGE2, NDST2, PRTFDC1, IFT54, MTARC1, LOC101929566, CCDC87, SGK3, LCK, MRPS16, MAN1B1-DT, STARD3NL, AC005324.5, CDC7, WDR5B, IKBKG, INTS11, ANGEL1, MRPS11, DNAH7, CROCCP2, MICALL1, GUCD1, ENSG00000255921,
FUOM, L3MBTL2, PSD2-AS1, MSN, SAMMSON, CYB561A3, RDH13, BIN1, LRBA, GATA2, RHPN1-AS1, PPARGC1A, PDE4DIPP6, SMLR1, SAMD11, AL133481.1, SLC39A7, POLR2H, AC137630.3, SLC7A9, LINC02363, ZNF443, TXNDC9, LRP3, TRAF4,
SLC25A53, ZNF33A, SNHG12, LINC00607, GCK, CYP4F2, MCM3AP, ATOSB, UTP4, DNMT3B, PSMB8-AS1, PROSER2-AS1, ENSG00000224647, MSLN, USO1, AC087289.2, ENSG00000262445, RPS10, KDM8, ITIH5, PIGQ, ENSG00000259560, NLRC4, MIRLET7IHG, TMEM201,
MID1IP1, SLC30A6-DT, MST1R, ARL4D, DLGAP4, MERTK, LINC00685, EPS15, ENSG00000267047, ENSG00000254483, RARS2, AL590705.1, PACRG, TBC1D14, AC133919.2, BECN1, RAD23A, TBKBP1, AL133372.2, CD68, MYCBP2-AS1, ENSG00000237854, SKA3, ENSG00000277112, FBXO10,
ZNF518A, KLF13, ENSG00000277602, PARVA, ENSG00000253819, ESD, AC021188.1, ZNF689, C8G, HSPA1L, GOLGA8B, AC090826.2, VCPKMT, GHRL, WASHC3, CIDEC, SCARB2, PSMC2, SNX33, MEA1, ENSG00000186854, PKD1P6, AC018926.2, RARB, ZNF326,
ABCC3, GCC2, SEMA7A, ENSG00000253196, H3-3B, ACOX3, RNF32, SLC25A29, LRRC37A6P, AC103591.3, LOC107984010, MANEAL, ENSG00000283064, CFAP45, ARF5, TCEANC2, SDHAF2, ZNF10, ENSG00000271991, ENSG00000267001, TGM4, NUCB1, ZNF850, EEF1G, DHCR7-DT,
CALM3, PRELID2, TMEM158, MAGIX, SOS2, SNORD28, EGFLAM-AS4, TRNP1, MRPL35P2, ENSG00000242337, ZNF747, AC090409.1, ENSG00000231154, ENSG00000256151, NMNAT1, CYP2D6, UBE3D, FAM8A1, CASD1, SENP5, ARHGAP25, ENSG00000283228, ENSG00000278694, ANKRD27, ABCA5,
MRPL12, GFM2, ENSG00000256028, ADNP2, ORAI2, AC002456.1, ENSG00000266501, AGGF1, BMP1, SLC25A28, MRPS10, CRTC2, TET1, FRMD5, DOCK1, MRPL53, UTP3, MIR1915HG, MVK, AC092944.1, ZNF552, MIB2, ZNF155, EHD2, PKN3,
RETSAT, VDAC2, RAB6A, MRFAP1, AC092117.1, RNA5SP243, SPEF1, LEMD1, SP110, CDKN2D, AL359182.1, PRKCQ, ZNF28, CD248, ZNF56P, PTAR1, NPHP3, SNORD58A, ENSG00000226465, PAQR4, TAF11, CABLES2, AC084125.1, UQCC1, MYLK3,
DENND4B, CEP83, NFKBIE, DAPK2, VPS18, PUS1, SLC12A7, FPGT-TNNI3K, TMEM64, GNAI1, FBXO2, GIPR, SEC11C, KCNG1, ZKSCAN2-DT, ENSG00000283430, PIGC, ENSG00000255104, RNU5A-8P, BPNT1, EZR, SPAG5, PPP1R9B, ELOB, ENSG00000197536,
CGGBP1, ERCC5, CSTB, AC017002.1, RNY1P1, CUTA, AC011481.1, AL138831.2, TNFAIP8, ENSG00000266304, EEF1GP7, ENSG00000253394, ADGRB3, LINC02453, EXOSC5, KTN1-AS1, SH3BP4, LAMTOR5-AS1, LINC00112, CHCHD1, CKMT2-AS1, SOD1, TBC1D8B, SERPINA3, MIR153-1,
LINC02747, AL391834.2, LIN52, DMD, RIOX2, ECI2, C10orf55, WDFY3, SLCO2A1, STRN3, AL157400.5, SLC9A6, HEBP2, ABT1, CCNB1IP1, KHSRP, BEND3, NDRG2, GBA1, AC012557.1, ZNF106, PAK4, RAP1B, ZC3HC1, SNX8,
GALT, TTYH1, ENSG00000280233, MDGA1, RAB32, L3MBTL4, AC018553.2, CCZ1B, OTUD7A, MYLIP, DEMA1, TIPIN, BATF3, VEZF1, EXT2, ENSG00000248092, MTF1, ITPK1, UGT2B10, VAMP8, SIGMAR1, Z99572.1, ENSG00000279198, RBMXL1, NASP,
ENSG00000279212, MIR3613, SESN1, ENSG00000268510, ZFP30, DDX24, TIGD2, TBP, TMEM242, ARSB, VSIR, TNNC2, OAZ3, PSMA3-AS1, NSMCE1-DT, MARCHF3, AC026202.2, COCH, CRLS1, MXD4, MED18, MARCHF2, RHOB, PLS3, LOC124905173,
HAMP, RASGRP4, TMEM45B, KLHDC1, OTULIN, UFD1-AS1, PRADC1, FUNDC2, ENSG00000227671, TAF5, ABITRAM, AADAT, H4C16, CFAP57, ENSG00000275069, PPP4R4, CENPK, AP5Z1, PRKCH, EFNA2, GSE1, FLJ13224, INTU, GPR68, DDX18,
ATAD3B, WSCD2, AANAT, NIF3L1, RBM22, IL21R, SSX2IP, BOLA1, CHCHD10, ZNF510, UFC1, PELO, GIT1, AC004908.2, PIAS1, PARP14, MANBA, C2orf72, ENSG00000246575, HEXD, RPL36A-HNRNPH2, TMSB4X, DARS2, ECHDC1, GLIPR2,
HOXA1, IFRD1, MRPS31P5, IDH3A, SEC24B, PSMD7, PPP1R13B-DT, PIN1, TMPO-AS1, MOCS3, IL12RB1, RPA1, XRN2, SNHG33, AC008738.5, GDPD1, LOC100506405, ALKBH4, NUP214, CKS2, PPFIA1, SUCLA2-AS1, C19orf47, MAPK1, SMAD1,
SCMH1-DT, ENSG00000278144, AC005899.8, AP003396.3, CCDC192, SLC44A2, COL18A1, GADD45A, ARHGEF11, MAOB, KLF4, AC123912.2, UPRT, DDHD1-DT, SMIM12, RBM5, DUSP12, AC074044.1, ZNF724, PLIN2, HSPA4, HSF4, SPRYD3, OSBPL11, ENSG00000227634,
STX18-AS1, RNPC3-DT, IQCH-AS1, ZBTB38, TM2D2, ISCU, CPXM1, MAGED1, ZC2HC1C, METTL5, DEPDC1B, REEP6, ZNF784, GHITM, CENPT, ASAH2B, RRP7A, FBXL6, PRKCE, ALG10B, WWTR1, MIR3622B, ERLN, RBM14, VAMP5,
PPIL4, ENSG00000231881, ARB2A, MMS19, IFI35, VTRNA2-1, AC005154.4, EXPH5, SLC29A2, POLR2F-AS1, SCG5, R3HDM4, PSMA6, AC005625.1, SOWAHC, EPN2, ENSG00000272617, URAHP, PSD4, ENSG00000267475, UQCRH, LINC00466, UBB, FBXW9, AC246785.3,
KCNN4, NDUFB4, NOSIP, MIR6081, ENSG00000268991, N4BP2L2, DGUOK-AS1, HUWE1, ENSG00000271443, TMED1, AHNAK, ZNF839, SNORD24, FAM43B, AQP11, IGLV3-22, GLTC1, ENSG00000231294, ZNF557, AL590787.1, ITIH3, RNASEH1-DT, WASHC4, HAPSTR1, CCDC146,
ARHGEF17-AS1, TGILR, ADGRG3, VPS13A-AS1, PRMT2IP, CTNNAL1, SLC37A1, SHANK2, PRSS36, HDAC11-AS1, SPATA4, CCNL2, CLCN6, ANXA2, IRF7, AL162311.3, ZNF252P-AS1, RCBTB2, AL023803.3, FDX1, ENSG00000267022, BROX, UBE2Q1, ENSG00000124224, ENSG00000262402,
KRTCAP2, ENSG00000258674, PLCH1, SBF2-AS1, ZNF892, ATP1A1-AS1, TMEM167B-DT, RNU5E-6P, FHIT, MOSPD2, LINC00870, ITGB1BP1, VPS33B-DT, XKR9, TCEAL4, C8B, NRIP3-DT, DNLZ, C12orf56, KCNQ1OT1, C11orf52, NDUFAF6, BATF2, ACSBG1, AC145207.7,
PHKB, LINC00494, SOBP, CENPW, HLTF, ENSG00000237888, ZKSCAN8, SUB1, AC017083.1, TOR2A, TNFSF4, ZNF81, EEIG2, NAMPT, LINC00896, WDR24, LYNX1, HBS1L, KIFC2, AKAP1-DT, CASC3, SPATC1L, AC022154.1, ENSG00000229539, ZNF215,
MIR3936HG, LOC101926948, VPS13D, USP21, DISC1, FAM120A, ZNF561, RNF113A, GLYCTK, PRIMPOL, LRRC8C-DT, AC090912.1, PJA2, TMEM39A, IFT46, NAALADL1, RABL6, RAB9A, LINC00689, ENSG00000124593, ENSG00000226900, SLC7A1, NUDCD2, ZNF860, MACO1,
DKKL1, LENG1, METAP2, AC127024.4, ZNF778, DCAF4, HNF1B, RBM17, LOC105369736, ENSG00000260874, SPSB3, SLC5A2, FAM86FP, BORCS7, ENSG00000256159, ENSG00000224043, ENSG00000274823, TLCD5, GOT1-DT, NHLRC3, CFL1P1, ZFAS1, PPP2R3B, MIR760, ZNF329,
TDH, LINC03100, BCAS1, SPMIP4, RASAL2, PCLAF, ERCC2, MIR7-3HG, PLK2, AC011815.1, ATP6V1D, MAT2B, ARHGDIA, SSB, PCGF1, KIAA0825, AC009061.1, FDX2, SMC6, LRRC27, ENSG00000249378, REN, EPM2AIP1, BID, LOC101929609
